Organism: Homo sapiens
Source: Harmonizome dataset GWASdb SNP-Phenotype Associations
Set type: phenotype
Association: gene-phenotype associations by manual GWAS curation
Measurement: genetic association by data aggregation from genome-wide association and other genetic association studies

Genes (1639):
FTO, BCHE, UGT1A10, UGT1A1, BDNF, MCM8, SH2B1, TFAP2B, BRSK1, HMGA2, MAP2K5, ZBTB38, QPCTL, ABO, GIPR, NUP93, CETP, TNNI3K, UIMC1, ADCY3, SLC39A8, LIN28B, LINGO2, MTCH2, ZC3H4,
GDF5, APOC1, CDKAL1, NRXN3, CADM2, ATP2A1, TRHR, CDK6, MTIF3, BDNF-AS, STK33, LPIN2, MDC1, SEC16B, SMIM29, NUDT3, ETV5, CTNNBL1, EFR3B, SYCP2L, PAX6-AS1, ADCY9, DNAH11, EFEMP1, DENND1A,
CCK, GNA12, PCDHB2, SLC8A1, LCORL, RSPO3, LMNTD1, AHNAK, IL22RA2, GRM8, TSEN15, ATP10A, SLC39A11, CNTNAP2, ROPN1L, TMEM154, BBX, GUCY1A2, ACTR1A, ADCY5, CABLES1, MYOM3, MMP24, BACH2, LDLR,
THSD7A, FMN2, NKAIN2, FAIM2, DDX60L, DTX2P1-UPK3BP1-PMS2P11, LINC01621, SGK1, GALNT18, MFAP2, CACNA1C, PTPRD, QTMAN, MICA, GCLC, PCDHA9, TBX15, TENM4, STARD13, LPP, TRAPPC9, CCND3, IGF1R, NTNG1, REDIC1,
SRPK2, ABI3BP, CLVS1, ANKDD1B, MARCHF6, GPC5, UNC13C, LRBA, KCNIP4, ATXN1, ANKRD36, KDM4C, DIRAS2, DCC, MRPL52, ASB18, ACAN, SLIT3, AKAP13, ST3GAL1, LRP8, CFAP95, AGBL1, GRIK1, KLHL32,
HDAC4, CHN2, ZNF385B, XYLT1, SLC24A2, PRKCQ, GCKR, AGAP3, GBX1, ARHGEF3, SCFD2, PCAT4, TSPAN2, ERC1, LDB2, PAX7, KRT82, MARCHF5, C10orf90, NPAS3, ANKS1B, ZNF804B, CPS1, AMBP, HOXB3,
KALRN, LDLRAD4, SLC14A2, SOX5, RFC4, ATR, ERG, CCDC88C, SLC12A3, PDGFRL, ASIC2, FAM20B, DIO1, EVA1A, MEGF11, TFEB, SEZ6L, RBFOX1, UST, NUDCD1, DLGAP1, JAZF1, KMT2E, DYM, FAM178B,
SLC44A5, SYCP1, PINX1, PCDHB3, FRMD4A, SLC7A2, CYFIP1, NMS, DDO, MYRIP, GAD2, RALGPS1, MS4A3, CDC7, OXR1, HAS3, SMCP, NELL1, CPEB3, CTNNA3, OSBPL9, CCDC122, GZF1, SRI, KCTD1,
FOXN3, OFCC1, CSMD1, KRT84, ABCA13, SLC12A9, PPM1H, WDFY4, SCML4, GRIN2B, PTN, LOC339666, DENND1B, SLCO3A1, RRAS2, SCUBE1, ZFHX3, LRRC4B, CCBE1, NBEA, ALOX12B, IQGAP2, CMTM8, ZFHX2, HHIP,
FAM53B, ATL1, PDCD1LG2, SLIT2, MTMR7, CATSPERB, MTMR11, CSMD2, TASP1, FAM174A, ELSPBP1, DNAH6, ANLN, HEG1, EPAS1, NXPH1, PCGF3, DNAH9, DAAM2, OPCML, PDZD2, CNOT6L, IRS2, TAFA2, OTOGL,
CYP4F11, ABL2, RORB, SORCS2, TMTC1, STPG4, NDUFAF1, TGFBRAP1, MAP3K3, ITGAX, KIAA1217, ARVCF, SEC14L5, DENND4C, ITPR1, ROR1, LINC00507, CACNA2D3, RHOJ, GIMAP7, CYB5A, C4BPA, RALA, DERA, TDRD3,
DST, CDH13, EME1, SRGAP1, ATXN7L1, CAMK2D, ACOT11, COL2A1, NAALAD2, NLGN1, VSTM4, RIT2, ENTREP2, CCDC3, BRINP3, NAALADL2, NUSAP1, SRPK1, F13A1, SOBP, TLE1, LRRC31, ATP10B, BAIAP2L2, DEXI,
CNTN4, PACRG, EVC2, QRICH2, EPB41L3, ZNF341, FHIT, RYR2, ADAMTS2, ASAP2, SH3PXD2B, PKN1, TTLL11, ELAVL2, TBC1D23, FBXO17, CTXN3, EXT1, PFKFB2, PIK3C2G, ACKR1, L3MBTL3, GRID2, SYBU, CRACD,
AUTS2, MCTP2, ADAMTS17, LOC100507443, AGBL2, CA8, LOC646626, BCAS3, SFMBT2, CAMTA1, GDNF, MR1, KCNT2, NIPA2, ADAM12, DNM3, LDB3, HNF1B, ZBTB44, FAM135B, MEF2C, CDKN2D, PDE8A, ARFGEF1, PPL,
STRA6, ATAD5, WNT9A, RCAN2, VIPR2, WDR64, NCAPD3, CAPN13, ADTRP, LY86-AS1, TANC1, GPR183, NFATC1, HSPA12A, GSTA5, CGNL1, CREB5, ST8SIA1, MYO3B, VWF, FBXL17, RFTN1, TEKT5, TBC1D9, CD79B,
KIRREL3, PRKN, ATP8B1, MAP2K3, ANKRD42, OSMR, LOC158435, ULK4, ATL2, ESR1, LAMA4, CLEC17A, SLC6A6, PPP1R37, FCRL1, CHD1L, GALNT10, GRID1, RARB, MYH15, SLC20A2, VWA8, NUP160, ANO2, GLIS1,
SORCS1, SAMD12, CHRNA3, NRG2, CDIN1, IQCJ, PBX1, GALNTL6, ZGLP1, KCNJ9, GDPD5, VIP, GABRB1, LEPR, LOC284661, PP13004, C4BPB, ARHGAP26, THSD4, PTPRG, ARHGAP22, COL23A1, FGF2, TM4SF4, PCDH9,
DHX32, ADAMTS9-AS2, LOC100507195, USP34, ZFAS1, C11orf24, ADGRG6, HECW1, ROPN1, NUDCD3, SHB, PTPRT, PCSK7, ABCC6, TAS2R8, MCF2, TTBK1, AQP4-AS1, RNF152, MORN1, MMS22L, KCNK10, KCND3, SLC2A13, TINAG,
MARCHF1, XRN1, RNF144A, LINC00486, AOAH, MYO18B, SLC25A51, CAMKMT, FAM149A, LUZP2, TMEM132D, LPGAT1, DCTN6, FOXK1, PCSK5, DLX6-AS1, LPL, ELMO1, TSPAN18, GRM6, ZFAT, NSMCE2, MAGI1, ZNF568, RNF220,
TCF4, KSR2, PLCZ1, SHROOM3, GTF2E2, PTPRN2, MMRN1, KLF12, CA6, DGKB, MGLL, SV2B, CANX, CASC15, SLC9A9, RNF157, DPF3, UBXN8, ELP4, CYP20A1, DNAJC27, PPFIA2, ADAMTSL3, SCAPER, CDH4,
DNAH8, USP22, TAS2R10, SH3GL2, HDC, TMEM255A, DOCK1, PRDM15, HCRTR2, CUEDC1, FMO5, PARD6G, TP73, SPATA4, ZNF454, RAPGEF1, SSBP3, OSBPL3, ASTN2, SLCO1B3, TBC1D15, CDK15, OR1N1, EXTL3, ABCG1,
PTGFRN, AAA1, COLEC12, ARHGAP15, SV2C, DENND3, DGCR2, GGCX, GHSR, ST18, ZNF420, NALF1, MKX, SP4, ABI2, ABHD17C, FERMT2, LOC100506371, NFYC, EXOC4, LINC02901, VAX2, ALK, GMEB2, SIDT2,
LIPC, SH3GL3, ADAMTSL1, NEK7, PUS1, ILRUN, TCF12, CYP3A7, LRRK2, NUF2, ANKRD44, SLCO1C1, PPP5C, MYH9, NRXN1, NCOA3, AGBL4, TDRD5, ASPH, ADGRF5, STK35, AKR1C8, PRKCE, DNER, ZNF532,
MCC, GRM7, NUAK1, RAPH1, ATP6V1B1, LOC100133207, BACE1, NOS1, FAH, PTCH1, UQCC1, SLC7A1, C3, MAGEB16, KCTD10, MYO16, FUBP3, TPH2, ZFP69B, UNC5D, GHRHR, FREM2, GFRA1, DISP2, MAP2,
LOC100506869, DBF4, TC2N, GABRG3, CTNS, LOC100505474, HEYL, C18orf63, DAPK2, ANKS1A, MMP17, IMPA2, CCDC91, PURA, FAM114A1, IPPK, SHC4, CENPO, SLC22A16, TMEM132B, PPM1A, HK3, NAV2, KCNQ1, F7,
ZNF280D, ZPR1, EML4, KLHL29, SDK1, LOC100507065, ACSL1, CCDC102B, GLTP, SOCS2, ZW10, EPHB1, PNLIPRP1, ENOX1, RNF130, FCRL3, TENM2, LYRM9, RPS6KA2, ZNF623, FANCF, ACBD4, APOA5, ACTN2, PCDHA1,
DCDC1, MAST4, SHPK, AXDND1, PHLDB2, GLCCI1, SMAD3, FOXP1, GYG2, AKAP6, DOT1L, LRRC8C, KCNIP1, MEST, IL1A, TARS3, PKP2, NUP88, FLJ45872, EP400, SLC12A8, KANK4, FNDC3B, NFIC, NGF,
THUMPD3, STX18, HADHB, RIPK4, MSRA, IVD, ABCA1, TNFSF10, STAB2, GALK2, GSTA4, UNC13A, ENPP6, SYT1, NETO1, LINC00299, ADCY2, LOC730102, WLS, COL4A1, MANSC1, SLC45A4, BUD13, MIR3936HG, TBX1,
AKR1C3, RIC8A, KIAA0930, SMTNL2, CELSR2, SLC22A24, SLC2A1, DLG2, PEX6, RNPEP, P2RX5, PPP6R3, PML, INSR, PKHD1, MAGI2, SBNO1, SPOCK3, ADGRD1, ETV6, CNTN3, PXMP4, MAML2, SYN3, DIRC3,
IGF2BP3, ZMIZ1, LTBP1, ITPR3, RAD51B, GABRB3, QSOX2, LTBP2, EIF2AK3, STAT2, EML6, PPARD, BCKDHB, ZBED8, CPN1, ID4, MYH7B, RYBP, SERPINH1, SUCLG2, TASOR, SAMD4A, IL11, LRP1B, NBEAL1,
FER, USH2A, FGFR4, TNRC6B, ANTXR1, PDE11A, SLC38A9, ZNF367, TGFB2, RFT1, NUP153, ZBTB20, CRADD, POC5, GHR, SMYD3, SLC22A5, DCLK1, GRK5, CLNS1A, SMIM23, LOXL1, PTPRJ, CARF, ITGBL1,
TTLL5, CAMK1D, SHISA6, EPB41L1, NPR3, GNAT2, GREB1, TRIM66, DYNC2I1, SHOC1, FBN2, PCSK2, SLBP, NECTIN2, ICA1L, MKLN1, AGMO, KCNQ3, BICD1, NTM, ZNRF3, WDR12, SPTY2D1, CENPM, TET2,
FLI1, RAI14, COL27A1, OR51B5, LDLRAD3, SULF1, ZNF76, ENPP2, CCSER1, CELA1, SUPT3H, WWOX, SLC1A3, AATF, DIPK1A, FBXL7, CNTNAP4, RPS6KA5, CRYL1, MACROD2, TRIP11, ABLIM1, SOX6, SUGP1, DPP10,
PRKG1, SBF2, SLF2, ALPK1, NIPBL, COL11A1, GRIA1, SLC22A23, PALLD, KCNJ16, BAG1, ABCB11, DGKH, H6PD, KCNMA1, PIP4K2B, DEF6, PRKCH, NFKB1, EYA1, VWDE, GCN1, LHPP, TEAD1, NISCH,
DOCK3, IZUMO1, CDK5RAP1, SYNPO2, SCG3, CD36, BNC2, CYP19A1, SLC39A12, LARGE1, G6PC2, TRPC4, PAPPA, TNFAIP8, PAK5, PLAG1, ABCA4, CTNND2, RHOD, RGS6, NEB, NPPC, GPN1, PAPPA2, DLEU2,
KCNAB1, JAKMIP1, HNF1A, IGFBP1, TBC1D22A, RYR3, ZDHHC21, PIP4K2A, FSTL5, RNF150, CPEB4, RSRC1, SPATA31H1, TULP4, GFPT2, PSMC3, PACS1, DTL, HDAC9, DAB1, PLPPR5, CNTN5, SCMH1, DIS3L2, FBXW11,
CS, NCAPG, CLASP1, HOXB5, RMST, PCCB, ADRB1, GASK1A, ZNF664-FAM101A, ZNF664, AAMDC, ZNF512, ZNF678, POLR2A, NUCB2, IGSF21, IL1RAPL1, OPRM1, NCOR2, NRG1, CFAP61, DIPK1C, GRIP1, RABEP2, COL6A5, FGF21,
PAX5, KCNQ5, PRKCB, HS6ST3, SEPTIN2, SIK3, KRT81, SYNPR, AMZ1, CACNG2, CDH8, CERT1, COL13A1, PSMD12, LHX2, KCNJ12, LINC00471, NHEJ1, RPTOR, ZNF462, DCBLD1, WHRN, CCDC88A, PRKCZ, ROBO2,
WDR70, CMIP, LVRN, CDH18, SPEF2, BIK, TNXB, RREB1, LIN28A, TSEN34, MYO9B, MYO9A, ZBTB24, MATK, NME2, ZZZ3, CTU2, PRKCA, TCOF1, HSD17B3, SPTSSB, CNOT4, SYNE1, OPALIN, ZNF652,
CTSS, IGF1, WWC2, NCAM2, MTNR1B, PPP2R2A, EXOC2, REST, NR5A2, PLCG1, MBOAT7, ANKRD20A8P, RASGEF1A, CARD9, ARHGAP11A, TMEM229B, MIR99AHG, NCSTN, BCL2L2, GCH1, CATSPER4, SHISA9, CLOCK, ADARB2, ANKRD31,
CEP63, MPRIP, CCDC77, KLKB1, MOXD1, TMED10, PATJ, VTA1, ZNF446, TNFAIP6, ATP8A2, NGFR, FCER1A, MTMR9, METTL25, FOLH1, IMMP2L, TGFB3, KLHL1, ANO10, ZNF142, RABL3, POU5F1, BABAM2, ATP13A2,
UGT2B7, TTF2, NLRP11, CLN6, CTSF, KIAA1549L, HOXA-AS3, NPC1, C8orf34, SCNN1A, MDGA2, PASK, PIGF, TBCE, TBC1D14, CCR3, SLCO6A1, CWC27, GPC6, BTNL2, HBBP1, UMODL1, PYROXD2, RSU1, PDE3A,
SAMD13, CAMK2A, FARS2, SGCZ, SEMA5A, ERBB3, LOC100129620, POLG2, CACNA2D1, MVB12B, CKAP2, HPS4, MPHOSPH9, TTC28, LHFPL3, ACMSD, C16orf96, LOC146513, GDAP1, COL24A1, DUSP23, RICTOR, SLC29A3, PRM1, WDPCP,
RPP21, LNPK, LRRN4, SSU72, LINC02899, SPATA33, DSCAM, CLEC16A, MGMT, MYH11, MAT1A, PPP3R1, CLHC1, PRUNE2, TNR, IGSF9B, SHANK2, DYNC1I1, SIPA1L1, NOTCH4, ANAPC4, DAPL1, SLC4A1, C2CD4C, EDIL3,
PLEKHS1, KMO, NAP1L1, IFI16, CEP72, PPP1R12B, ADAMTS10, SPTB, BMP2, NMNAT2, CCDC33, CHL1, CACNB2, NINJ1, SERPINA12, SEPTIN4, ICA1, PAK6, TUBGCP6, TOX, DDX5, RFK, PRKAG2, TRIM39, NOS3,
PPP2R3C, TSHR, DNAJA3, GCNT1, CCDC169, MGAT1, RFC1, EPB41L4A, HLA-B, CCDC66, SCG5, RIMS4, SMPD2, NOX5, SLC36A4, MIPEPP3, CEP120, FUT2, ZNF510, EPHA6, SRSF10, TSBP1, ANKFN1, CDH12, CEP250,
GLRX5, CMC1, AP4B1, MBOAT1, CSAD, MAPK15, MAEA, MXD3, ALLC, PVALB, TMC2, MYO10, TMEM82, RTN4R, TNS1, DCTD, FREM1, PLEKHG1, FSIP1, SPAG16, PKNOX2, SNRPN, NRF1, FGGY, PLEKHA1,
TMEM178A, ARPC2, IL1RN, PKD2L1, PDE4D, BTBD8, GRB2, QSER1, WARS2, CDH22, MUC7, MPDZ, STAB1, MAGI3, FAM177A1, CCR2, TRIM63, EEPD1, DMRT1, DOCK8, CEP112, CCDC27, PLGRKT, RPS6KB1, PKHD1L1,
HMOX1, TMEM132C, ADCYAP1, RHPN2, WDR59, TACC2, NCKAP1L, ARHGEF10L, CRCT1, SLC25A48, HOMER1, CYP2E1, NIPSNAP3B, POM121C, LOC284395, LYRM4, KBTBD11, LRFN2, TFPT, CRACR2B, S100P, PARD3, PTPN22, RSBN1, PHTF1,
PEMT, SP140, EXD3, CUBN, PMS2P3, CLDN23, ARFRP1, EIF4E3, PARP4, HLA-DQA2, TWF2, LOC100507002, SDK2, PDLIM5, PTPN14, RIPOR2, TUBD1, PLXND1, PIGZ, MTOR, HTR7, KIAA1958, NACC1, SORBS1, ADSS2,
UBXN11, MYO15A, FBXO47, UBE3A, OTUD7B, LAYN, EHF, EBF1, ACD, TM9SF2, IL1RAP, LRRFIP1, CFAP299, PBX4, SLC28A3, MDFIC, CPT1A, DEUP1, ZBTB46, NIBAN1, XDH, DUSP29, KLHL36, PPIL6, DLC1,
ORC3, ASZ1, CBS, ANO3, GTF2B, DPP4, MRTFA, LCT, FHIP2A, RGS7, SLC12A6, SLC35A1, HPS1, HCG18, ZNF710, TFIP11, TCERG1, DARS1, SOS2, MYO3A, STON2, PTPRR, PLOD2, RNFT1, GCK,
CREG2, PFKP, NPM2, UNC5C, CLYBL, RFC5, HDAC7, RAB40C, ARHGAP24, ACBD7, AK8, ZNF536, CRYBG2, TSC2, DPYSL5, ATF7, CEP152, DSTYK, PSD3, SLMAP, PPARGC1B, ABCC9, SRL, FARP1, FASTKD2,
IFNGR2, HR, ZNF585B, SLC2A4, BRAT1, TPTE2P1, PANK4, TMOD1, DSE, PEPD, LMX1B, SMARCAD1, SLC13A3, TUB, FGF12, FGF14, SLC39A9, GPR151, SAMD4B, CAMK4, PMS1, LRRC7, FAM209B, RHOT1, CACTIN,
ANKRD60, KIF6, TRAPPC12, ANKAR, ECE1, FCSK, RADIL, GALNT13, TEX35, HMBOX1, KIF1C, SLIT1, TBL2, BCR, LOC150935, PKN3, COX15, NDUFA8, ANKRD16, CC2D2A, EDEM3, TREX1, PI16, ELAVL4, KLHL31,
POLD1, PHTF2, PILRB, SP110, CADM1, IL10RA, SLC24A3, ATXN8OS, ATP12A, COL26A1, MYOM1, ALKBH5, CLIP4, ARGFX, FRMD3, CHODL, UNC45A, MOV10L1, LPA, B3GAT2, ILF3, KCNN3, ADORA3, RNFT2, URGCP-MRPS24,
PCF11, TMEM45B, UBTD1, NTAN1, MPP7, FAM110A, TRUB2, ATP8B3, JDP2, COLGALT2, BICC1, TPRN, SLC25A2, GSG1L, FLNB, QTGAL, CUTC, CDH2, C2CD2, NANS, MYO5B, DPT, KPNA3, E2F3, PHACTR2,
IPMK, STIM2, MTUS2, BAIAP2L1, TMED9, FHDC1, NOX4, TGFA, PEAK3, PALM2AKAP2, HSD17B7P2, MRPS22, TIMP2, ETS1, KIRREL1, RASEF, NLRP8, ADAMTS14, NCEH1, LEMD2, TTLL7, DCP1B, SLC30A8, KCNB1, RAB17,
SQOR, SLC6A5, ECT2, HCN4, NAV1, VSIG10, MYB, ODAD2, LOC728323, RORA, RSBN1L, OTULINL, UVSSA, GAS7, CCDC13, OSBP2, SPECC1, PTGR1, TICRR, HPSE2, AFAP1L1, KDM8, SCRN1, FLJ33534, PUM3,
OR5T3, ZNF470, GMDS, TBXAS1, ADGRV1, METTL15, LOC100507053, MYO1B, TCFL5, RLN3, NOS1AP, CCDC69, CYB561D1, DHX57, RBBP6, PLEKHG6, FAM218A, CD46, CUL9, CFAP77, FYB2, BDP1, SEMA3A, SEPTIN11, LMTK1,
SERPING1, CEP85, CREBBP, RARS2, HIGD1A, XKR4, PNRC2, GABRA4, ZBTB8A, PRLR, NDRG2, MIEF1, IPCEF1, RP1L1, TMC1, GNAS, ECHDC1, FMO9P, PAX6, CEP164, DOCK2, WWC1, DDX20, BCL2, KIF16B,
ADCK2, BCDIN3D, ADPGK, DNAH10, PDE6C, CDC6, GALNT16, PLXDC2, FRY, PRKAB2, PDE10A, IQSEC3, SEC14L1, AADACL4, POLR1D, COMMD10, FLNC, EYA2, IL13, MINDY4, ITPRID1, MAN2A1, SLC45A2, OR9G4, SSR3,
ACVR1, ADRA1A, FAF1, MAN1A1, KCNJ10, DPYD, ZNF165, CEP128, OCRL, CBR4, IL6, CRHR1, VAC14, RUNDC1, AARS1, PLA2R1, ARHGAP42, PON1, SPRED2, ASIP, SLC1A2, ZKSCAN8P1, UBASH3B, ITIH5, OR7G1,
MED27, EBF2, KCNJ6, OR52B6, BRD7, LNX1, PRICKLE2, SLC35B4, AHCY, COL4A3, SH3BP5, ATRNL1, LIME1, GRIK4, EGFR, INIP, MOB3B, PGPEP1L, BLTP3A, MEOX1, PNPT1, SIPA1L3, SYT14, NKAIN3, LAMA1,
INKA2, CTNNA2, ANK1, BRAF, IQSEC1, STXBP6, RBM43, CDHR3, AFAP1, VKORC1L1, GXYLT2, PCDH7, ZC3H11A, UBE2J2, PANX1, MCTP1, INSC, TRIM29, OLFM1, AKAP12, SLC2A4RG, CDKL1, IL12A, UBE2G2, COL6A3,
TGM4, USP45, ESR2, ADGRB3, NEK6, SARDH, SSTR2, LOC100506944, GPR39, TTC23L, INPP4B, ZHX2, TRIM14

Set: growth abnormality
Link: http://jjwanglab.org/gwasdb/gwasdb2/gwasdb2/go_trait/HP:0001507
